GRK5 human kinase ARCHS4 coexpression
Homo sapiens, Enrichr library ARCHS4 Kinases Coexp

Set type: genes whose expression correlates most with the named gene across public RNA-seq samples
Resource: http://amp.pharm.mssm.edu/archs4

Genes (299):
ABLIM3, ACRBP, ACVRL1, ADAM33, ADAMTS13, ADD1, ADGRA2, ADGRF5, ADGRL4, AFAP1, AGER, AKAP19, ALOX12, ANGPTL2, ANKRD13A, ANO6, ANXA6, AQP10, ARAP3, ARHGAP6, ATOSB, ATP8B2, BCL6B, BDKRB2, BEND2,
BMP6, C1R, C1S, CABP5, CALCOCO1, CALHM5, CAPN2, CAV2, CAVIN1, CAVIN2, CCDC92, CD226, CD248, CD93, CDH5, CDKN2D, CLDN5, CLEC14A, CLEC1B, CMTM5, COL4A2, COL6A1, COL6A2, COL6A3, CPNE5,
CRAMP1, CTDSP1, CTDSP2, CTDSPL, CTIF, CTSA, CXCR2P1, CYB5R3, CYBRD1, CYGB, CYTH1, DAB2, DAPP1, DCN, DDR2, DDX11L1, DDX11L10, DDX11L2, DDX11L9, DIPK2B, DKK3, DLC1, DLL4, DYSF, E2F6P4,
ECE1, EHD2, EHD3, ELFN1, EMILIN1, EML3, EPAS1, ESAM, ETS1, F13A1, F2R, FAM43A, FAM89B, FAXDC2, FBLN5, FEZ2, FLI1, FLT1, FMO2, FMOD, FOXF1, FRMD3, GAS2L1, GIMAP8, GIPC3,
GNAI2, GNG11, GNG3, GP1BA, GP6, GP9, GPR55, GRAP2, GSTA6P, H2AC6, H6PD, HAUS6P1, HDAC7, HEG1, HLA-E, HSPD1P8, HSPG2, HTRA3, IGFBP4, IGFBP5, IL1R1, IL6ST, ILK, IRAG1, IRF1,
ITGA5, ITGB3, JAK1, JCAD, KANK2, KLF13, LAMA4, LAMB1, LAMB2, LBH, LDLRAP1, LEPROT, LGALS12, LIMS1, LRP1, LRP10, LRRC32, LTBP1, LTBP2, LTBP4, LY6G6F, LYVE1, MAN2B2, MAP3K3, MAP3K7CL,
MARCHF2, MAX, MCAM, MFAP3L, MFAP4, MGLL, MINK1, MIR1199, MMD, MMP2, MMRN2, MPIG6B, MRC2, MRGPRF, MRPL35P1, MSN, MVP, MXD4, MXRA8, MYH9, MYL9, MYLK, MYO1C, MYZAP, NAT8B,
NBL1, NCBP2L, NCK2, NCOA4, NDST1, NID1, NID2, NLRP1, NUCB1, OR8B7P, PACS1, PAG1, PALM2AKAP2, PAMR1, PANX3, PBXIP1, PCDH12, PCGF5, PDE5A, PDGFRB, PEAR1, PECAM1, PF4, PF4V1, PGM5P2,
PIPOX, PLEKHO1, PLXND1, PODN, PPBP, PPBPP2, PPP1R12C, PPP1R18, PRELP, PRKAR2B, PTCRA, PTGS1, PTP4A2P2, PTPN18, PTPRB, PTPRM, PXDN, QSOX1, R3HDM4, RAB43, RASA3, RECK, RGS10, RGS18, RGS3,
RNF11, RNPEPL1, RP11-1180F24.1, RP11-560B16.5, RP11-578F21.9, RP11-629F19.1, RPS6KA2, RRAS, RSU1, RUFY1, SCGB1C1, SCGB1C2, SEC14L1, SELP, SEMA4D, SFTPA1, SFTPC, SH2B2, SH3BGRL2, SH3PXD2A, SLIT3, SNED1, SNN, SNX18, SOD3,
SSH2, STAT6, STIM1, STOM, STX11, SUN2, TAX1BP3, TBC1D2B, TCF21, TECPR1, TECPR2, TEK, TFE3, TGFB1, TGFB1I1, TGFBR2, TGOLN2, TIMP2, TLN1, TLR5, TMEM100, TMEM127, TMEM140, TMEM185A, TMEM40,
TNS1, TNS2, TRAM2, TREML1, TREML3P, TRIM8, TSHZ2, TSPAN9, TUBA8, TUBB1, TWIST2, TWSG1, VCL, VSIG2, VTI1B, WDR1, WIPF1, WIPI1, XK, XXBAC-BPG32J3.20, ZBTB4, ZFAND3, ZNF185, ZSWIM8
